CLDN14 (Homo sapiens): relations recorded in MSigDB transcription factor motif sets

CLDN14 has its expression controlled by GATA1; HOXA4; MEF2A; ONECUT1; PDX1; TCF3.